Organism: Danio rerio
Source: Gene Ontology annotations
Aspect: molecular function
Evidence codes: IEA electronic annotation

Genes annotated directly (2):
- otogl (otogelin-like): enables, IEA
- otog (otogelin): enables, IEA

GO term: alpha-L-arabinofuranosidase activity
Catalysis of the hydrolysis of terminal non-reducing alpha-L-arabinofuranoside residues in alpha-L-arabinosides.
Identifier: GO:0046556
Synonyms: polysaccharide alpha-L-arabinofuranosidase activity
Parent terms: is a hydrolase activity, hydrolyzing O-glycosyl compounds
